cilium movement involved in cell motility
Xenopus tropicalis, Gene Ontology annotations

Movement of cilia mediated by motor proteins that contributes to the movement of a cell.

Identifier: GO:0060294
Parent terms: is a cilium movement; part of cilium-dependent cell motility
Child terms with annotated genes: flagellated sperm motility (44)
Aspect: biological process
Evidence codes: IBA biological aspect of ancestor; IEA electronic annotation

Genes annotated directly (5):
- dnai3 (dynein axonemal intermediate chain 3): involved in, IBA
- dnah1 (dynein axonemal heavy chain 1): acts upstream of or within, IEA
- rsph9 (radial spoke head 9 homolog): involved in, IBA
- cfap46 (cilia and flagella associated protein 46): acts upstream of or within, IEA
- rsph6a (radial spoke head 6 homolog A): acts upstream of or within, IEA

Genes annotated directly: acts upstream of or within, IEA | involved in, IBA (4):
tekt3 tekt4 tekt2 tekt1

Further genes annotated to more specific terms (43):
LOC100496251, ints13, dnaaf11, LOC116410516, iqub, LOC105947023, yif1b, spef2, ttll3, LOC100490189, armc2, LOC100493511, dnaaf6, cfap206, cfap65, ttll1, LOC116411000, LOC101730880, LOC116409788, dnah12, LOC101734221, lztfl1, LOC116409496, ropn1l, cfap68,
LOC100489248, drc4, LOC105946870, cfap107, cfap47, iqcg, cfap61, ttc12, LOC116408257, ttll5, cep78, XB5950141, cfap43, LOC101730911, cfap44, drc7, cfap157, tpgs1
